Gene list: RIPK1-mediated regulated necrosis
Species: Homo sapiens
Database: Harmonizome dataset Reactome Pathways 2024
Link: https://reactome.org/PathwayBrowser/#/R-HSA-5213460
Set type: pathway
Association: protein-pathway associations from curated pathways
Measurement: association by literature curation

Genes (34):
- BIRC2 (baculoviral IAP repeat containing 2)
- BIRC3 (baculoviral IAP repeat containing 3)
- CASP8 (caspase 8)
- CDC37 (cell division cycle 37, HSP90 cochaperone)
- CFLAR (CASP8 and FADD like apoptosis regulator)
- FADD (Fas associated via death domain)
- FAS (Fas cell surface death receptor)
- FASLG (Fas ligand)
- FLOT1 (flotillin 1)
- FLOT2 (flotillin 2)
- GNL3 (G protein nucleolar 3)
- HSP90AA1 (heat shock protein 90 alpha family class A member 1)
- ITCH (itchy E3 ubiquitin protein ligase)
- MLKL (mixed lineage kinase domain like pseudokinase)
- OGT (O-linked N-acetylglucosamine (GlcNAc) transferase)
- PDCD6IP (programmed cell death 6 interacting protein)
- PELI1 (pellino E3 ubiquitin protein ligase 1)
- PRKN (parkin RBR E3 ubiquitin protein ligase)
- RIPK1 (receptor interacting serine/threonine kinase 1)
- RIPK3 (receptor interacting serine/threonine kinase 3)
- RPS27A (ribosomal protein S27a)
- RRM1 (ribonucleotide reductase catalytic subunit M1)
- SDCBP (syndecan binding protein)
- STUB1 (STIP1 homology and U-box containing protein 1)
- TNFRSF10A (TNF receptor superfamily member 10a)
- TNFRSF10B (TNF receptor superfamily member 10b)
- TNFSF10 (TNF superfamily member 10)
- TRADD (TNFRSF1A associated via death domain)
- TRAF2 (TNF receptor associated factor 2)
- UBA52 (ubiquitin A-52 residue ribosomal protein fusion product 1)
- UBB (ubiquitin B)
- UBC (ubiquitin C)
- UBE2L3 (ubiquitin conjugating enzyme E2 L3)
- XIAP (X-linked inhibitor of apoptosis)
